Set: JAK2
Species: Homo sapiens
Database: Harmonizome dataset PhosphoSitePlus Substrates of Kinases
Description: Janus kinase 2. This gene product is a protein tyrosine kinase involved in a specific subset of cytokine receptor signaling pathways. It has been found to be constituitively associated with the prolactin receptor and is required for responses to gamma interferon. Mice that do not express an active protein for this gene exhibit embryonic lethality associated with the absence of definitive erythropoiesis. [provided by RefSeq, Jul 2008] (NCBI Entrez Gene Database, 3717)
Link: http://www.ncbi.nlm.nih.gov/gene/3717
Set type: kinase
Association: substrate-kinase associations from low-throughput or high-throughput phosphoproteomics data
Measurement: association by data aggregation

Genes (25):
STAT5A, STAT5B, CTLA4, EZH2, PRLR, PAK1, SOCS3, STAT3, H3C1, CDKN1B, GRB2, PRMT5, PDK1, MAP3K5, GTF2I, MAPK3, STAT1, JAK2, MAPK1, PTPN11, STAP2, ARHGEF1, EPOR, GAB2, CCR2
